Organism: Homo sapiens
Source: ChEA3 tissue library, fibroblast
Content: genes co-expressed with the factor in samples of this tissue

Co-expressed genes (300):
UBE2FP2, TAFA1, RP11-290I21.2, MMP11, CX3CL1, REPS2, ZNF736P10Y, FOSB, GUCY1A1, TAPBP, ANKRD10, CTTN, RP11-777F6.3, HOXC12, FOS, BMP8B, ADAMTS4, TGFB3, TOR1AIP2, ERO1A, UBD, DISP2, TEX101, XIRP1, RUNX2,
STUM, ZFHX3, RPS27P5, OR2I1, ENTPD1, CFAP97D1, SLAMF8, ARID5B, CTD-2083E4.5, NOD2, TFAP2C, CHP1, RP11-466F5.6, CAPZA1, SLC24A2, MIER1, TTLL5, PTPRE, PLXDC1, PRXL2C, EGR1, FGD5, FMO1, CXCL13, LRTM1,
RPS17P15, LYL1, RP11-160A9.3, DNAJC3, GLRXP3, NYX, LCP2, BARX1, ADGRE2, PRELID3BP4, NR4A3, RASD1, EGR3, COL10A1, GBP5, IGLV3-1, LIX1L, RP11-9E13.4, BMP8A, C11orf96, CSNK1A1, TMEM150C, TOB1, TDO2, GGT6,
TSPAN16, MOB1A, CRISPLD2, TTC39C, PER2, RPS3AP41, SUSD6, RP11-30M20.1, JAK3, FNIP1, KIAA1217, HLA-F, MMP13, PRSS3P1, TSPAN7, NKD1, SERPING1, EEF1GP1, RP11-184J23.2, LILRB1, SEC22B, RP11-111F16.2, BAG4, GBP4, ZNF429,
EPSTI1, HCK, AC007389.1, FOXL2NB, CACUL1, RIN2, RP11-307N16.6, RP11-288E14.2, RP11-959F10.4, PTPN7, FKBP1C, BUB3P1, NBPF17P, ZIC5, SLC30A7, LST1, ARSG, BICC1, CHST15, SPATA13, GGT5, SMPD4P1, TBL1XR1, SAR1A, PNRC1,
PPP1CB, STAT2, WHAMMP3, CXXC4, PINLYP, GEM, SPCS2P4, SRSF6, SFTPB, SDR42E1, C6orf62, DERL3, RSPH10B2, FOXP2, RSL24D1P11, ATF3, COL6A5, TWIST1, NAMPTP1, CFAP107, IGLV3-25, MYO1F, RSPH10B, DCUN1D1, C2,
N4BP2L2, TRPS1, EIF2S3, ETV6, RAP2B, UQCRHP3, CNOT9, RP11-9D8.1, SMUG1P1, HYAL4, RPL23AP36, SOST, IFNGR1, CIROZ, PDPN, WBP2NL, TMEM33, SPARCL1, ZFP36, PTEN, NLRP12, PI15, RPL7P61, XXBAC-BPG181B23.6, TNFSF10,
TNFAIP3, PRRG4, MYF5, PHACTR2, IRF2BP2, ZDHHC8BP, NFE2L3P1, STON1-GTF2A1L, AVPR1A, RPL7AP71, TRPM8, IYD, SGPP2, RPS18P13, AC092642.1, FOXQ1, HEY2, PDXDC2P, MKRN9P, TRA2A, PTGDR, DMBT1L1, UBE4A, FZD10, FAM153B,
DPYSL2, AKR1B15, CDC20B, AC156455.2, GPR157, FAM177B, ZNF527, CNP, CFAP53P1, CXCL9, APOC1P1, ARL2BPP10, CEACAM22P, CYP2B7P, C2orf81, CTSS, HECA, VWA5B1, EEF1A1P8, KLF9, TNFRSF9, DTX1, RAET1K, RPS16P9, IL10,
RNF152, PDE6A, PSMB9, CPEB4, CCR1, TNFSF11, CRPPA, RASGRP4, NUDT3, AC010184.1, CFAP221, AC006153.3, C4BPB, SLC36A2, ENPEP, MDS2, PPP1R14C, RP11-64K7.1, TNRC6B, PLA2G4E, OTUD6A, CXCL16, ARID2, CTB-134H23.3, IRF8,
RP11-402K9.1, C1QTNF6, EEF1A1P26, TCIM, NR1I3, GSG1L, AFAP1L2, PLEKHG1, SLC14A2, EMP2, RP11-719L21.1, RP11-85G20.2, IGHV4-4, CFAP69, NOX4, EYS, IGHV3-13, GBP2, BOLL, TBX15, TSPAN11, LSM12, TNS4, TSPYL1, MTCO1P42,
RP11-557F20.2, AP002962.1, ANKRD45, ZBTB20, RP11-74M13.4, CR1, AC067945.3, LILRA6, FUT6, RP11-407P2.1, CSRNP1, MMP7, FTLP2, FPR1, PAFAH1B2, GP2, RAP2C, STEAP2, SPON1, GPAA1P2, SMU1, RP1-179N16.3, PPP2R5C, LPAR6, SLAMF7

Transcription factor: PRDM1 (PR/SET domain 1)
